Gene set: SF3B2
Species: Homo sapiens
Database: Enrichr library huMAP
Set type: proteins that physically interact with the named protein or belong to its complex
Resource: http://proteincomplexes.org/

Genes (30):
- GZF1 (GDNF inducible zinc finger protein 1)
- C1orf35 (chromosome 1 open reading frame 35)
- DDX21 (DExD-box helicase 21)
- SF3A2 (splicing factor 3a subunit 2)
- SNRPB2 (small nuclear ribonucleoprotein polypeptide B2)
- CHERP (calcium homeostasis endoplasmic reticulum protein)
- PRPF8 (pre-mRNA processing factor 8)
- SMARCA5 (SNF2 related chromatin remodeling ATPase 5)
- ZCRB1 (zinc finger CCHC-type and RNA binding motif containing 1)
- CCDC137 (coiled-coil domain containing 137)
- ZCCHC3 (zinc finger CCHC-type containing 3)
- U2SURP (U2 snRNP associated SURP domain containing)
- ZNF771 (zinc finger protein 771)
- GNL3 (G protein nucleolar 3)
- FTSJ3 (FtsJ RNA 2'-O-methyltransferase 3)
- CDC73 (cell division cycle 73)
- LARP7 (La ribonucleoprotein 7, transcriptional regulator)
- DDX23 (DEAD-box helicase 23)
- PRPF31 (pre-mRNA processing factor 31)
- RPS5 (ribosomal protein S5)
- PRPF19 (pre-mRNA processing factor 19)
- MOV10 (Mov10 RNA helicase)
- SF3B5 (splicing factor 3b subunit 5)
- MYBBP1A (MYB binding protein 1a)
- SF3A3 (splicing factor 3a subunit 3)
- RRP8 (ribosomal RNA processing 8)
- SF3A1 (splicing factor 3a subunit 1)
- DDX17 (DEAD-box helicase 17)
- LARP1 (La ribonucleoprotein 1, translational regulator)
- PRPF40A (pre-mRNA processing factor 40A)
